# precuneus, left, inferior lateral bank of gyrus

Organism: Homo sapiens
Source: Harmonizome dataset Allen Brain Atlas Adult Human Brain Tissue Gene Expression Profiles
Set type: tissue
Association: gene-tissue associations by differential expression of gene across tissues
Measurement: gene expression by microarray

High expression (40):
METTL21C, KRR1, LOC100133150, LINC00552, TEX29, TRAM2, DCLRE1A, KCNMB3, FBXO33, ZMYND8, ATG14, CMAHP, PRB2, ADAM32, RAI1, DPP8, SOST, RAD51D, SEC16B, PTH2R, NEDD9, MFGE8, DUXAP10, LIN28B, RANBP2,
RTKN2, VGLL4, EFNA5, HTR1F, SLC38A11, OR2M5, KREMEN1, FES, TDO2, RAP2A, CNN1, LOC646548, FZD4, STKLD1, PCDHB2

Low expression (209):
IL18BP NCF1 KRTAP20-2 NR0B2 KRT38 BIN3-IT1 RNASE4 KCNQ1 TMIGD2 MUC5AC OR8G2P LPAR5 CCL5 SMTNL2 LINC00671 LAT2 LY6G5C SASH3 RHOD MAS1L FCAMR TRPM5 MUC3B NCF1C HOXB4
C12orf56 SCIN LAIR1 C20orf181 KRTAP8-1 SLA TYMP MNX1 ACSM2B MATN1 SUN5 RUNX1-IT1 ADORA3 ARHGEF5 HASPIN NEU2 LOC100129478 EPHX3 FAM180A CACNG5 KLK15 SLCO6A1 HCAR3 SFMBT2 LINC02076
DERL3 IRF2BPL CD2 MYL2 CLCNKB ZNF814 FAM131C ALX1 ZNF860 TCL1A KRTAP21-2 CGAS SLC37A2 HCST FIBCD1 GABRR1 SSTR4 HCK NOTUM ASIC3 C16orf90 GZMB MAP3K19 LOC79999 CCR5
PCDHA13 ITGAM TMPRSS15 PIK3R5 ACKR2 KRTAP19-7 ATP1A1-AS1 MYEOV NXNL1 KYNU MTMR8 IFI35 ZNF572 TJP3 KASH5 NTN3 SPI1 GH2 ZNF93 SLC5A10 PTPRCAP CPA3 PROM2 AQP10 FOLR2
CXCR1 CDC45 DAND5 RIPPLY1 ECHDC3 NAPSB SLC4A1 CLEC10A KRTAP19-1 RPGRIP1 KIR3DL1 ROPN1 C10orf53 NFATC1 MCHR2-AS1 FCER1G CD33 CEACAM16 FGF6 PMFBP1 PROX2 DCST2 LRIT1 XRCC3 FBXW8
ST8SIA2 CLEC2D TBATA RIPOR3 RTL3 LOC284600 TNP2 TREML1 HOXC11 OR13C8 DEFB124 EFNA2 PHOSPHO1 ZMYND15 TAGAP LIX1L APOBEC3F OR2T1 VPS18 COA4 CAGE1 TTLL2 SIX5 MCCD1 LOC401480
HBBP1 MTNR1A UGT2B10 MOCOS PPCDC NKAIN4 COL8A2 TAT ATP2A3 OR2AG2 ARSD IL3RA NUTM2F MAMSTR SPNS3 OR6C2 FGD2 INSL4 LOC440570 P2RY8 ACSM5 PTCRA DKKL1 PIMREG SLC16A8
NLRP1 LGALS9 SLC1A5 C20orf144 ABI3 LOC100130987 NAPSA PSD4 PRF1 ALOX15B SLC17A3 TACR2 ESPN PGK2 OR3A3 EFNA4 F2RL3 ZNF480 HOXD11 LTC4S RPN2 ANKRD53 LOC554207 TKTL1 CCR7
UBD UGGT1 MUC1 VWA5B1 KLHDC7A FZD9 DPRX SCN4A LOC100288560
